Organism: Homo sapiens
Source: miEAA, SM2miR mature

microRNAs (6):
- hsa-miR-196a-5p
- hsa-miR-21-5p
- hsa-miR-17-5p
- hsa-let-7a-5p
- hsa-miR-16-5p
- hsa-miR-30a-5p

microRNA set: Trypaflavine
